Organism: Danio rerio
Source: Gene Ontology annotations
Aspect: cellular component
Evidence codes: IBA biological aspect of ancestor; IC inferred by curator; IEA electronic annotation

Genes annotated directly (4):
- cacna1fa: part of, IBA
- scn1lab: part of, IEA
- scn3b: part of, IEA
- scn8aa: part of, IC PMID:15673553; IC PMID:17623064; IEA

Genes annotated directly: part of, IEA; IBA (4):
scn12aa, scn4aa, scn4ab, scn8ab

GO term: voltage-gated sodium channel complex
A sodium channel in a cell membrane whose opening is governed by the membrane potential.
Identifier: GO:0001518
Synonyms: voltage gated sodium channel complex; voltage-dependent sodium channel complex; voltage-sensitive sodium channel complex
Parent terms: is a sodium channel complex; is a plasma membrane protein complex
